Organism: Xenopus laevis
Source: Gene Ontology annotations
Aspect: molecular function
Evidence codes: IEA electronic annotation

Genes annotated directly (1):
- suclg1.S: enables, IEA

Further genes annotated to more specific terms (4):
suclg1.L, sucla2.L, suclg2.L, sucla2.S

GO term: succinate-CoA ligase activity
Catalysis of the reaction: succinate + CoA + nucleotide triphosphate = nucleotide diphosphate + phosphate + succinyl-CoA.
Identifier: GO:0004774
Parent terms: is a CoA-ligase activity
Child terms with annotated genes: succinate-CoA ligase (ADP-forming) activity (4); succinate-CoA ligase (GDP-forming) activity (3)
